Organism: Homo sapiens
Source: Enrichr library GO Biological Process 2026
Set type: genes annotated to a Gene Ontology biological process
Resource: http://www.geneontology.org/

Genes (28):
- GK (glycerol kinase)
- ITPKC (inositol-trisphosphate 3-kinase C)
- SYNJ1 (synaptojanin 1)
- IP6K3 (inositol hexakisphosphate kinase 3)
- ITPKB (inositol-trisphosphate 3-kinase B)
- INPP4A (inositol polyphosphate-4-phosphatase type I A)
- IP6K2 (inositol hexakisphosphate kinase 2)
- MINPP1 (multiple inositol-polyphosphate phosphatase 1)
- GK3 (glycerol kinase 3)
- ANGPTL3 (angiopoietin like 3)
- GK2 (glycerol kinase 2)
- OCRL (OCRL inositol polyphosphate-5-phosphatase)
- GK5 (glycerol kinase 5)
- IMPA2 (inositol monophosphatase 2)
- IP6K1 (inositol hexakisphosphate kinase 1)
- IMPA1 (inositol monophosphatase 1)
- PPIP5K2 (diphosphoinositol pentakisphosphate kinase 2)
- PPIP5K1 (diphosphoinositol pentakisphosphate kinase 1)
- INPP4B (inositol polyphosphate-4-phosphatase type II B)
- PLEK (pleckstrin)
- IPMK (inositol polyphosphate multikinase)
- COQ2 (coenzyme Q2, polyprenyltransferase)
- INPP5B (inositol polyphosphate-5-phosphatase B)
- INPP5J (inositol polyphosphate-5-phosphatase J)
- ITPKA (inositol-trisphosphate 3-kinase A)
- INPP5A (inositol polyphosphate-5-phosphatase A)
- IPPK (inositol-pentakisphosphate 2-kinase)
- COQ3 (coenzyme Q3, methyltransferase)

Gene set: Polyol Metabolic Process (GO:0019751)
